Relations of Homo sapiens PFDN6 in MSigDB transcription factor motif sets, through Pathway Commons

PFDN6 has its expression controlled by ELK1; FOXF2; FOXO1; FOXO3; FOXO4; FOXQ1; MYC.